asymmetric Golgi ribbon formation (GO:0090164)
Rattus norvegicus, miEAA, GO Annotations indirect mature

microRNAs (1):
rno-miR-290
